membrane repolarization during SA node cell action potential
Canis lupus familiaris, Gene Ontology annotations

The process in which an SA node cardiac muscle cell membrane potential changes in the direction from the positive membrane potential at the peak of the action potential towards the negative resting potential.

Identifier: GO:0086052
Synonyms: membrane repolarization involved in regulation of SA node cardiac muscle cell action potential; membrane repolarization involved in regulation of SAN cardiac muscle cell action potential; membrane repolarization involved in regulation of sinoatrial node cardiac muscle cell action potential
Parent terms: is a membrane repolarization during cardiac muscle cell action potential; part of SA node cell action potential
Aspect: biological process
Evidence codes: IEA electronic annotation

Genes annotated directly (1):
- KCNA5 (potassium voltage-gated channel subfamily A member 5): involved in, IEA
